Organism: Homo sapiens
Source: GeneSigDB
Tissue: Lung
Study organism: Human
Platform: RT-PCR
Source paper: PMID 12687021, Figure11

Genes (43):
ACSL5, ACTR3, ANKRD13A, AP2M1, CD74, CSE1L, CSNK2B, CTSH, DLC1, DST, FAM162A, FOLR1, GPD1L, GPN1, GYG1, HLA-DRB1, HMGA1, LMO3, LMO7, MDH1, MLPH, MMP7, MUC1, NKX2-1, NME1,
NR2C2, PARL, PCBP1, PCCB, PFN2, PPP1CC, PRC1, PSMD14, RAN, RHBDF1, RSL24D1, SELENBP1, SFTA3, SFTPB, TOMM5, TSSK2, UQCRFS1, YBX1

Signature: Lung_Kikuchi03_50genes
Figure 1. Expression profiles of all 37 NSCLC samples
